# TCF7 (transcription factor 7)

Organism: Homo sapiens
Source: TransmiR v3, ChIP-seq

Level 1: binding at a predicted promoter (268):
hsa-let-7a-3, hsa-let-7b, hsa-mir-10392, hsa-mir-10393, hsa-mir-10394, hsa-mir-10396a, hsa-mir-10397, hsa-mir-10398, hsa-mir-10401, hsa-mir-106b, hsa-mir-1184-1, hsa-mir-1185-1, hsa-mir-1185-2, hsa-mir-1200, hsa-mir-12119, hsa-mir-12127, hsa-mir-12136, hsa-mir-1225, hsa-mir-1231, hsa-mir-1233-2, hsa-mir-1243, hsa-mir-1248, hsa-mir-1267, hsa-mir-1270, hsa-mir-1271,
hsa-mir-128-1, hsa-mir-128-2, hsa-mir-1284, hsa-mir-129-2, hsa-mir-1302-10, hsa-mir-1302-2, hsa-mir-1302-3, hsa-mir-130a, hsa-mir-132, hsa-mir-146b, hsa-mir-1471, hsa-mir-1537, hsa-mir-193a, hsa-mir-195, hsa-mir-199b, hsa-mir-203b, hsa-mir-212, hsa-mir-219a-1, hsa-mir-23a, hsa-mir-23b, hsa-mir-24-1, hsa-mir-24-2, hsa-mir-25, hsa-mir-2682, hsa-mir-26b,
hsa-mir-27a, hsa-mir-27b, hsa-mir-29b-2, hsa-mir-29c, hsa-mir-3064, hsa-mir-3119-2, hsa-mir-3133, hsa-mir-3137, hsa-mir-3143, hsa-mir-3145, hsa-mir-3148, hsa-mir-3150b, hsa-mir-3154, hsa-mir-3155a, hsa-mir-3159, hsa-mir-3179-2, hsa-mir-3179-3, hsa-mir-3180-2, hsa-mir-3180-3, hsa-mir-3180-5, hsa-mir-3183, hsa-mir-3184, hsa-mir-3188, hsa-mir-3190, hsa-mir-3193,
hsa-mir-339, hsa-mir-33a, hsa-mir-33b, hsa-mir-3529, hsa-mir-3609, hsa-mir-3619, hsa-mir-3622b, hsa-mir-3646, hsa-mir-3648-1, hsa-mir-3648-2, hsa-mir-3657, hsa-mir-3677, hsa-mir-3678, hsa-mir-3680-2, hsa-mir-3688-2, hsa-mir-3689a, hsa-mir-3689b, hsa-mir-3689c, hsa-mir-3689d-1, hsa-mir-3689d-2, hsa-mir-3689e, hsa-mir-3689f, hsa-mir-371a, hsa-mir-372, hsa-mir-373,
hsa-mir-378h, hsa-mir-381, hsa-mir-3908, hsa-mir-3913-1, hsa-mir-3913-2, hsa-mir-3917, hsa-mir-3919, hsa-mir-4256, hsa-mir-4257, hsa-mir-4260, hsa-mir-4308, hsa-mir-4418, hsa-mir-4425, hsa-mir-4429, hsa-mir-4437, hsa-mir-4451, hsa-mir-4477a, hsa-mir-4477b, hsa-mir-4486, hsa-mir-4488, hsa-mir-4507, hsa-mir-4508, hsa-mir-4514, hsa-mir-4520-2, hsa-mir-4522,
hsa-mir-4526, hsa-mir-4530, hsa-mir-4536-1, hsa-mir-4536-2, hsa-mir-4537, hsa-mir-4538, hsa-mir-4539, hsa-mir-455, hsa-mir-4638, hsa-mir-4660, hsa-mir-4671, hsa-mir-4672, hsa-mir-4674, hsa-mir-4678, hsa-mir-4680, hsa-mir-4683, hsa-mir-4696, hsa-mir-4701, hsa-mir-4712, hsa-mir-4724, hsa-mir-4726, hsa-mir-4734, hsa-mir-4736, hsa-mir-4739, hsa-mir-4745,
hsa-mir-4746, hsa-mir-4747, hsa-mir-4751, hsa-mir-4754, hsa-mir-4756, hsa-mir-4758, hsa-mir-4759, hsa-mir-4761, hsa-mir-4763, hsa-mir-4779, hsa-mir-4785, hsa-mir-4793, hsa-mir-4804, hsa-mir-487b, hsa-mir-497, hsa-mir-4999, hsa-mir-5004, hsa-mir-5008, hsa-mir-5047, hsa-mir-5087, hsa-mir-5093, hsa-mir-5187, hsa-mir-5188, hsa-mir-5190, hsa-mir-5191,
hsa-mir-5192, hsa-mir-539, hsa-mir-544a, hsa-mir-548a-2, hsa-mir-548f-3, hsa-mir-548o, hsa-mir-548q, hsa-mir-548u, hsa-mir-5571, hsa-mir-5582, hsa-mir-5584, hsa-mir-568, hsa-mir-5690, hsa-mir-5707, hsa-mir-578, hsa-mir-5787, hsa-mir-603, hsa-mir-606, hsa-mir-6072, hsa-mir-6073, hsa-mir-6074, hsa-mir-608, hsa-mir-6081, hsa-mir-6090, hsa-mir-612,
hsa-mir-6129, hsa-mir-616, hsa-mir-621, hsa-mir-624, hsa-mir-626, hsa-mir-639, hsa-mir-640, hsa-mir-6504, hsa-mir-6511a-2, hsa-mir-6516, hsa-mir-6529, hsa-mir-655, hsa-mir-659, hsa-mir-661, hsa-mir-670, hsa-mir-671, hsa-mir-6720, hsa-mir-6721, hsa-mir-6724-1, hsa-mir-6724-2, hsa-mir-6724-3, hsa-mir-6730, hsa-mir-6731, hsa-mir-6744, hsa-mir-6751,
hsa-mir-6769b, hsa-mir-6770-2, hsa-mir-6773, hsa-mir-6775, hsa-mir-6777, hsa-mir-6794, hsa-mir-6796, hsa-mir-6800, hsa-mir-6805, hsa-mir-6810, hsa-mir-6814, hsa-mir-6815, hsa-mir-6825, hsa-mir-6833, hsa-mir-6842, hsa-mir-6859-2, hsa-mir-6867, hsa-mir-6872, hsa-mir-6883, hsa-mir-7-3, hsa-mir-7108, hsa-mir-7109, hsa-mir-7112, hsa-mir-7114, hsa-mir-7155,
hsa-mir-7704, hsa-mir-7845, hsa-mir-7854, hsa-mir-7973-1, hsa-mir-7976, hsa-mir-8067, hsa-mir-8078, hsa-mir-8082, hsa-mir-8089, hsa-mir-874, hsa-mir-889, hsa-mir-9-2, hsa-mir-93, hsa-mir-940, hsa-mir-942, hsa-mir-9851, hsa-mir-9898, hsa-mir-9903

Level 2: binding at a promoter supported by high-throughput data (325):
hsa-mir-769, hsa-mir-4479, hsa-mir-7705, hsa-mir-628, hsa-mir-2355, hsa-mir-5695, hsa-mir-3127, hsa-mir-630, hsa-mir-3651, hsa-mir-937, hsa-mir-3177, hsa-mir-95, hsa-mir-153-2, hsa-mir-4651, hsa-mir-550a-1, hsa-mir-107, hsa-mir-595, hsa-mir-941-3, hsa-mir-4666a, hsa-mir-4782, hsa-mir-146a, hsa-mir-2909, hsa-mir-761, hsa-mir-6820, hsa-mir-6886,
hsa-mir-98, hsa-mir-6873, hsa-mir-629, hsa-mir-4781, hsa-mir-6819, hsa-mir-4482, hsa-mir-101-2, hsa-mir-6776, hsa-mir-3671, hsa-mir-8055, hsa-mir-1178, hsa-mir-4753, hsa-mir-1285-1, hsa-mir-3666, hsa-mir-454, hsa-mir-3142, hsa-mir-3179-4, hsa-mir-4741, hsa-mir-28, hsa-mir-647, hsa-mir-1244-1, hsa-mir-548d-1, hsa-mir-6832, hsa-mir-4485, hsa-mir-3121,
hsa-mir-4469, hsa-mir-7113, hsa-mir-6799, hsa-mir-3122, hsa-mir-4657, hsa-mir-6846, hsa-mir-1180, hsa-mir-6821, hsa-mir-532, hsa-mir-6890, hsa-mir-21, hsa-mir-4720, hsa-mir-941-4, hsa-mir-943, hsa-mir-4444-1, hsa-mir-340, hsa-mir-4326, hsa-mir-555, hsa-mir-4750, hsa-mir-593, hsa-mir-4786, hsa-mir-941-5, hsa-mir-632, hsa-mir-6798, hsa-mir-6797,
hsa-mir-762, hsa-mir-6859-1, hsa-mir-6509, hsa-mir-5697, hsa-mir-500b, hsa-mir-4259, hsa-mir-5585, hsa-mir-636, hsa-mir-188, hsa-mir-5692b, hsa-mir-501, hsa-mir-103a-2, hsa-mir-3940, hsa-mir-16-2, hsa-mir-4517, hsa-mir-32, hsa-let-7a-1, hsa-mir-3691, hsa-mir-660, hsa-mir-4515, hsa-mir-6759, hsa-mir-8085, hsa-mir-6749, hsa-mir-6727, hsa-mir-6728,
hsa-mir-6717, hsa-mir-301a, hsa-mir-4503, hsa-mir-4523, hsa-mir-30b, hsa-mir-922, hsa-mir-933, hsa-mir-6834, hsa-mir-548a-3, hsa-mir-635, hsa-mir-548aw, hsa-mir-3179-1, hsa-mir-658, hsa-mir-4796, hsa-mir-577, hsa-mir-30e, hsa-mir-182, hsa-mir-6743, hsa-mir-4749, hsa-mir-6816, hsa-mir-6852, hsa-mir-8064, hsa-mir-941-2, hsa-mir-7-1, hsa-mir-6733,
hsa-mir-4743, hsa-mir-6831, hsa-mir-4453, hsa-mir-4755, hsa-mir-6511b-1, hsa-mir-4690, hsa-mir-1307, hsa-mir-5000, hsa-mir-4659a, hsa-mir-6889, hsa-mir-4642, hsa-mir-5587, hsa-mir-3144, hsa-mir-637, hsa-mir-4721, hsa-mir-6514, hsa-mir-425, hsa-mir-3680-1, hsa-mir-6793, hsa-mir-4748, hsa-mir-1268b, hsa-mir-4664, hsa-mir-1304, hsa-mir-6726, hsa-mir-6719,
hsa-mir-6515, hsa-mir-2278, hsa-mir-6862-1, hsa-mir-6734, hsa-mir-30d, hsa-mir-8073, hsa-mir-6803, hsa-mir-96, hsa-mir-6839, hsa-mir-582, hsa-mir-641, hsa-mir-3662, hsa-mir-6859-3, hsa-mir-423, hsa-mir-6125, hsa-mir-500a, hsa-mir-6848, hsa-mir-3146, hsa-mir-130b, hsa-mir-151a, hsa-mir-1908, hsa-mir-6789, hsa-mir-324, hsa-mir-1227, hsa-mir-613,
hsa-mir-142, hsa-mir-765, hsa-mir-6862-2, hsa-mir-1825, hsa-mir-6857, hsa-mir-8086, hsa-mir-1296, hsa-mir-3153, hsa-mir-4470, hsa-mir-648, hsa-mir-1303, hsa-mir-548l, hsa-mir-6750, hsa-mir-6882, hsa-mir-4534, hsa-mir-210, hsa-mir-6783, hsa-mir-5581, hsa-mir-4676, hsa-mir-4458, hsa-mir-203a, hsa-mir-365a, hsa-mir-135b, hsa-mir-1292, hsa-mir-3165,
hsa-mir-6752, hsa-mir-3667, hsa-mir-3654, hsa-mir-499a, hsa-mir-6827, hsa-mir-4688, hsa-mir-502, hsa-mir-3162, hsa-mir-4663, hsa-mir-6770-3, hsa-mir-4730, hsa-mir-6758, hsa-mir-6853, hsa-mir-1236, hsa-mir-4641, hsa-mir-3176, hsa-mir-4511, hsa-mir-1228, hsa-mir-625, hsa-mir-3656, hsa-mir-4519, hsa-mir-4655, hsa-let-7f-2, hsa-mir-101-1, hsa-mir-6079,
hsa-mir-148a, hsa-mir-3115, hsa-mir-4644, hsa-mir-301b, hsa-mir-1306, hsa-mir-6888, hsa-mir-3130-2, hsa-mir-941-1, hsa-mir-6755, hsa-mir-3128, hsa-mir-361, hsa-mir-548b, hsa-mir-3150a, hsa-mir-3181, hsa-mir-6845, hsa-mir-193b, hsa-mir-3652, hsa-mir-5089, hsa-mir-559, hsa-mir-4639, hsa-mir-548v, hsa-mir-591, hsa-mir-1181, hsa-mir-6854, hsa-let-7d,
hsa-mir-4673, hsa-mir-6747, hsa-mir-3942, hsa-mir-620, hsa-mir-3163, hsa-mir-4727, hsa-mir-623, hsa-mir-103a-1, hsa-mir-3136, hsa-mir-191, hsa-mir-4677, hsa-mir-1281, hsa-mir-6804, hsa-mir-3944, hsa-mir-3140, hsa-mir-609, hsa-mir-3939, hsa-mir-4691, hsa-mir-7111, hsa-mir-638, hsa-mir-1277, hsa-mir-1322, hsa-mir-15b, hsa-mir-4771-2, hsa-mir-6786,
hsa-mir-4438, hsa-mir-5706, hsa-mir-3912, hsa-mir-6844, hsa-mir-5091, hsa-mir-4506, hsa-mir-548o-2, hsa-mir-1302-11, hsa-mir-4706, hsa-mir-1291, hsa-mir-4777, hsa-mir-22, hsa-mir-6737, hsa-mir-1539, hsa-mir-92b, hsa-mir-3157, hsa-mir-4525, hsa-mir-6766, hsa-mir-6893, hsa-mir-6791, hsa-mir-6871, hsa-mir-6508, hsa-mir-183, hsa-mir-491, hsa-mir-1255b-2,
hsa-mir-1305, hsa-mir-877, hsa-mir-1278, hsa-mir-8072, hsa-let-7f-1, hsa-mir-4633, hsa-mir-4647, hsa-mir-3125, hsa-mir-6780b, hsa-mir-6801, hsa-mir-3614, hsa-mir-4738, hsa-mir-4258, hsa-mir-6850, hsa-mir-30c-1, hsa-mir-3618, hsa-mir-320a, hsa-mir-580, hsa-mir-6764, hsa-mir-3610, hsa-mir-362, hsa-mir-7706, hsa-mir-1914, hsa-mir-4653, hsa-mir-6802
